Set: prrt2
Species: Homo sapiens
Database: Harmonizome dataset GeneRIF Biological Term Annotations
Description: proline-rich transmembrane protein 2. This gene encodes a transmembrane protein containing a proline-rich domain in its N-terminal half. Studies in mice suggest that it is predominantly expressed in brain and spinal cord in embryonic and postnatal stages. Mutations in this gene are associated with episodic kinesigenic dyskinesia-1. Alternatively spliced transcript variants encoding different isoforms have been found for this gene. [provided by RefSeq, Jan 2012] (NCBI Entrez Gene Database, 112476)
Set type: biological term
Association: gene-biological term associations from literature-supported statements describing functions of genes
Measurement: association by literature curation

Genes (2):
ATP1A2, PRRT2
